Organism: Mus musculus
Source: miEAA, GO Annotations indirect mature

microRNAs (74):
mmu-let-7b-5p, mmu-miR-106a-5p, mmu-miR-1195, mmu-miR-1199-5p, mmu-miR-135a-5p, mmu-miR-136-5p, mmu-miR-149-5p, mmu-miR-150-5p, mmu-miR-15a-5p, mmu-miR-16-5p, mmu-miR-17-5p, mmu-miR-181a-5p, mmu-miR-1950, mmu-miR-19b-3p, mmu-miR-200b-3p, mmu-miR-200c-3p, mmu-miR-208a-5p, mmu-miR-20a-5p, mmu-miR-22-3p, mmu-miR-223-3p, mmu-miR-23b-3p, mmu-miR-24-3p, mmu-miR-26a-5p, mmu-miR-27a-3p, mmu-miR-27b-3p,
mmu-miR-297a-5p, mmu-miR-301b-3p, mmu-miR-3074-5p, mmu-miR-3082-5p, mmu-miR-3089-5p, mmu-miR-3095-5p, mmu-miR-30e-5p, mmu-miR-31-5p, mmu-miR-324-3p, mmu-miR-329-3p, mmu-miR-337-3p, mmu-miR-340-5p, mmu-miR-342-3p, mmu-miR-344f-5p, mmu-miR-34b-5p, mmu-miR-362-3p, mmu-miR-362-5p, mmu-miR-377-3p, mmu-miR-425-5p, mmu-miR-455-3p, mmu-miR-466d-5p, mmu-miR-466f-3p, mmu-miR-466i-3p, mmu-miR-466i-5p, mmu-miR-466k,
mmu-miR-466l-5p, mmu-miR-466m-3p, mmu-miR-466o-3p, mmu-miR-466q, mmu-miR-467f, mmu-miR-499-5p, mmu-miR-540-5p, mmu-miR-541-5p, mmu-miR-544-5p, mmu-miR-6365, mmu-miR-665-3p, mmu-miR-669c-3p, mmu-miR-672-5p, mmu-miR-673-5p, mmu-miR-681, mmu-miR-694, mmu-miR-7073-3p, mmu-miR-714, mmu-miR-758-3p, mmu-miR-7b-5p, mmu-miR-804, mmu-miR-872-5p, mmu-miR-874-3p, mmu-miR-9-5p

microRNA set: positive regulation of protein tyrosine kinase activity (GO:0061098)
